Disease: cerebellar ataxia
Species: Xenopus tropicalis
Database: Alliance of Genome Resources disease annotations
Description: A hereditary ataxia that is characterized by ataxia originating in the cerebellum.
Identifier: DOID:0050753
Synonyms: adiadochokinesis; cerebellar ataxias; Cerebellar Dysmetria; Cerebellar Hemiataxia; Cerebellar Incoordination; Cerebellar Incoordinations
Parent terms: is a hereditary ataxia; is a Spinocerebellar Ataxias
Child terms with annotated genes: autosomal recessive cerebellar ataxia (77); episodic ataxia type 5 (1); episodic ataxia type 6 (7); hypomyelinating leukodystrophy 8 (1); ITM2B-related cerebral amyloid angiopathy 2 (1); cerebellar ataxia, neuropathy, and vestibular areflexia syndrome (1); mitochondrial myopathy and ataxia (1); cerebellofaciodental syndrome (1); 3-methylglutaconic aciduria type 5 (1); short-rib thoracic dysplasia 9 with or without polydactyly (1); familial hemiplegic migraine 1 (2); Gillespie syndrome (1); Gordon Holmes syndrome (3); autosomal dominant cerebellar ataxia (68)
Evidence codes: IEA electronic annotation

Associated genes (15):
- aars1 (alanyl-tRNA synthetase 1): implicated via orthology, IEA based on ALA1 (Sce)
- aars2 (alanyl-tRNA synthetase 2, mitochondrial): implicated via orthology, IEA based on ALA1 (Sce)
- atcay (ataxia, cerebellar, Cayman type): implicated via orthology, IEA based on ATCAY (Hsa)
- cacna1a (calcium channel, voltage-dependent, P/Q type, alpha 1A subunit): implicated via orthology, IEA based on Cacna1a (Mmu)
- caprin1 (cell cycle associated protein 1): implicated via orthology, IEA based on CAPRIN1 (Hsa)
- frmd4a (FERM domain containing 4A): implicated via orthology, IEA based on FRMD4A (Hsa)
- l2hgdh (L-2-hydroxyglutarate dehydrogenase): implicated via orthology, IEA based on L2HGDH (Hsa)
- pnpla6 (patatin like phospholipase domain containing 6): implicated via orthology, IEA based on sws (Dme)
- pnpla7 (patatin-like phospholipase domain containing 7): implicated via orthology, IEA based on sws (Dme)
- polg (polymerase (DNA) gamma, catalytic subunit): implicated via orthology, IEA based on POLG (Hsa)
- rpgrip1l (RPGRIP1-like): implicated via orthology, IEA based on RPGRIP1L (Hsa)
- samd9l (sterile alpha motif domain containing 9-like): implicated via orthology, IEA based on SAMD9L (Hsa)
- syne1 (spectrin repeat containing, nuclear envelope 1): implicated via orthology, IEA based on SYNE1 (Hsa)
- vps13a (vacuolar protein sorting 13 homolog A): implicated via orthology, IEA based on VPS13 (Sce)
- vps13c (vacuolar protein sorting 13 homolog C): implicated via orthology, IEA based on VPS13 (Sce)

Further genes annotated to more specific terms (153):
afg3l2, agtr1, ankfy1, ano10, aptx, atg5, atg7, atm, atn1, atp8a2, atr, atxn10, atxn1l, atxn2, atxn2l, atxn3, atxn7, atxn7l1, bak1, bax, bean1, becn1, brf1, ca8, cacna1e,
cacna1g, cacnb4, camta1, ccdc88c, coa7, coq8a, coq8b, cwf19l1, dab1, dnajc19, dnmt1, eef2, eef2.2, elovl4, elovl5, fat2, fgf14, fxn, gdap2, gfpt1, gfpt2, grid2, grm1, hdac4, hsp70,
hspa1a, hspa1b, hspa1l, hspa2, hspa8, ifng, ift140, il6, itm2b, itpr1, itpr2, itpr3, kars1, kcnd3, LOC100494223, LOC100496215, LOC100497714, mme, mre11, msto1, nop56, nptx1, pcna, pdyn, pik3r5,
pitrm1, pld3, pmpca, pnkp, pnpt1, polr3b, ppp2r2a, ppp2r2b, ppp2r2c, ppp2r2d, prdx3, prkcg, pum1, rab3a, rere, rfc1, rnf216, rubcn, sacs, scyl1, setx, sil1, skor2, slc18a2, slc1a1,
slc1a3, slc1a4, slc1a5, slc1a6, slc1a7, slc9a1, snx13, snx14, snx25, sptb, sptbn1, sptbn2, sptbn4, stub1, syt14, tardbp, tbp, tbpl2, tdp1, tdp2, tgm3l.4, tgm6, th, thap11, thg1l,
top1mt, tp53, tp63, tp73, tpp1, trpc3, ttbk2, tubb, tubb1, tubb2b, tubb3, tubb4a, tubb4b, tubb6, twnk, uba5, ufm1, vldlr, vps11, vps13d, vps41, vwa3b, wdr81, wwox, xrcc1,
zfhx2, zfhx3, zfhx4
